Mild dementia
Homo sapiens, Enrichr library DisGeNET

Set type: genes associated with a disease
Resource: https://www.disgenet.org

Genes (9):
AKR1C4 APOE CDR1 CDR3 DRD3 ESR1 MCIDAS RUNX1T1 TRBV20OR9-2
